# mitochondrial DNA catabolic process

Organism: Bos taurus
Source: Gene Ontology annotations
Aspect: biological process
Evidence codes: ISS sequence or structural similarity

The chemical reactions and pathways resulting in the breakdown of mitochondrial DNA.

Genes annotated directly (1):
- ENDOG (endonuclease G): involved in, ISS

Identifier: GO:0032043
Synonyms: mitochondrial DNA breakdown; mitochondrial DNA catabolism; mitochondrial DNA degradation; mtDNA breakdown; mtDNA catabolic process; mtDNA catabolism
Parent terms: is a DNA catabolic process; is a mitochondrial DNA metabolic process
